# ZNF850 (zinc finger protein 850)

Organism: Homo sapiens
Source: ChEA3 tissue library, circulatory
Content: genes co-expressed with the factor in samples of this tissue

Co-expressed genes (300):
ZNF765, ZNF674, SLC14A2, ZNF451, RP5-1000K24.2, ZNF665, LCOR, ZNF793, KIR3DX1, FAM227A, ZNF383, MCF2L2, PRDM7, ZNF766, MTO1, SLC27A5, ZNF320, ZNF813, ZNF101, ZNF788P, ZNF570, ZNF483, HCAR1, SAG, CHRM5,
PAPOLG, CHRNA7, PTBP2, ZNF283, TYW5, INO80D, ZNF527, TMEM213, ZNF568, SACK1F, ZNF430, ZNF829, TMEM236, VCPIP1, FAM221A, UNC13C, ZFP82, ZNF382, CATSPERG, ZNF490, AP4S1, ZNF200, ZNF347, ARMC8, SH2D3A,
WHAMMP3, OTULIN, ZNF891, UBE3D, ZNF566, ZNF652, ZNF611, HYCC2, ZNF556, ZNF714, CCNT2, HINFP, MMS22L, SEC14L5, CFAP92, ZNF440, GYG2P1, ZNF774, CATSPER2, PIAS2, ZNF555, C2orf81, UGT1A1, C12orf76, SPIRE2,
MAPKAPK5, ZNF225, GTF2IP7, RSBN1, CFAP221, CCDC7, BBIP1, GABPB2, ZNF431, ZNF675, ATG10, PDE6A, DISP2, ZNF557, C5AR2, TCF23, ZNF70, RP11-307A17.2, ZNF639, BDH1, ARIH1, CCDC30, C2orf92, DENND1B, GADL1,
HAPSTR1, UBE2Q2P2, GDAP2, SFXN2, ZNF43, NAPG, ZNF7, ZC3H12D, ZNF224, LINS1, AKAP5, ZNF8, GPATCH2L, SPIB, ARID2, ZBTB35, SPN, GLB1L3, PACRGL, NPFFR1, NANOG, NRDE2, NIBAN3, ZNF525, ZC3H12B,
ZNF562, SLC71A3P, SRSF12, HYKK, GPATCH2, SEC14L6, RAB3IP, CYP4F8, RP11-454F8.2, ZNF587B, MGAT4C, AGO3, CEP83, SLFN12L, ZNF546, NUGGC, SLC25A16, TMEM67, NT5DC3, MYCBPAP, LCN15, EXOSC6, ZNF875, KANSL1L, ZNF736,
CTC-281F24.3, ZBTB10, KIAA0825, ZNF713, ZNF571, RO60, MTHFD2L, KIF6, METTL6, RASEF, ZNF549, CEP97, ZNF519, PTCD3, GREB1, ZKSCAN3, GALR1, SLC60A2, PCBD2, TPTE2P2, TRMT10B, ANKRD36B, ZNF808, CTD-2206N4.4, CTD-2554C21.2,
AVIL, IYD, INPP5B, GCSAML, ZNF844, RHD, KCNB1, ZNF587, INAVA, ZNF37BP, ADCY2, SYCP3, ZNF554, CRLF3, TNRC6B, IPO5P1, CASP8, ERBB3, RP1-76C18.1, MRPS17P1, RP11-229P13.2, ZNF529, TMEM116, HLA-DQA1, ZNF345,
OPRD1, ALG11, SUZ12P1, ZNF141, RP11-33B1.1, SMAD2, ZNF726, MRPL42, FRRS1L, SRGAP3, ZNF506, KIN, SFT2D2, C4orf36, ZNF518A, METTL21A, RP11-74M13.4, ZNF493, DNAL1, ZNF680, ADGRF1, ZFP14, DMAC2L, ZNF254, ZNF644,
C8orf34, QTMAN, SNX29P2, RP11-169L17.3, CEP152, CDKL5, STXBP4, ZNF426, SLC35A3, PARGP1, RALGAPA1, CTD-2311M21.2, SMIM8, ODF2L, LILRA2, ZNF667, UBXN2A, MEIOC, ZNF791, ZNF780B, RPS6KA5, PGBD2, ZNF264, CYB5R5, AS3MT,
RP11-252A24.2, AFG2A, CYP20A1, RP11-453N18.1, PPP2R5C, CEP57L1, RBAK, CFAP74, ZNF273, RP11-586D19.1, RC3H1, ABCA5, CTCFL, GRAMD4P3, PLEKHA5, CYP27C1, GPLD1, AC008914.1, TTC39B, HERC2P8, CA5B, CCDC125, ZNF28, KLHL28, TMEM161B,
RP11-455G16.1, ZNF789, KIAA1958, AC009060.1, PCDHA10, KCNA7, PTPN4, TFAP4, RGPD5, RP11-950K24.2, PGGT1B, C6orf163, L2HGDH, BRWD1, SLC35E3, CEP295, DNAH7, ZBTB25, ASPA, TCEANC, RP11-111M22.2, WDR31, RPP14, PGBD4, CCL28
